Compound: PD228883
Species: Homo sapiens
Database: Probes & Drugs

Targets (6):
- TACR3 (tachykinin receptor 3): biochemical pActivity 6.6; cellular pActivity 6.74
- TACR1 (tachykinin receptor 1): biochemical pActivity 5.75
- TACR2 (tachykinin receptor 2): biochemical pActivity 5.1
- CYP2C9 (cytochrome P450 family 2 subfamily C member 9): biochemical pActivity 5.52
- CYP2D6 (cytochrome P450 family 2 subfamily D member 6 (gene/pseudogene)): biochemical pActivity 5.52
- CYP3A4 (cytochrome P450 family 3 subfamily A member 4): biochemical pActivity 5.1
